# CARD domain binding

Organism: Homo sapiens
Source: Gene Ontology annotations
Aspect: molecular function
Evidence codes: IDA direct assay; IEA electronic annotation; IMP mutant phenotype; IPI physical interaction; NAS non-traceable author statement

Binding to a CARD (N-terminal caspase recruitment) domain, a protein-protein interaction domain that belongs to the death domain-fold superfamily. These protein molecule families are similar in structure with each consisting of six or seven anti-parallel alpha-helices that form highly specific homophilic interactions between signaling partners. CARD exists in the N-terminal prodomains of several caspases and in apoptosis-regulatory proteins and mediates the assembly of CARD-containing proteins that participate in activation or suppression of CARD carrying members of the caspase family.

Genes annotated directly (15):
- BCL10 (BCL10 immune signaling adaptor): enables, IEA
- CARD11 (caspase recruitment domain family member 11): enables, IPI with BCL10 PMID:11278692
- CARD14 (caspase recruitment domain family member 14): enables, IPI with BCL10 PMID:11278692
- CARD16 (caspase recruitment domain family member 16): enables, IPI with CARD8 PMID:11821383
- CARD18 (caspase recruitment domain family member 18): enables, IPI with CARD8 PMID:11821383
- CARD19 (caspase recruitment domain family member 19): enables, NAS PMID:15637807
- CARD8 (caspase recruitment domain family member 8): enables, IPI with CASP1 PMID:11821383; IPI with CARD18 PMID:11821383; IPI with CARD16 PMID:11821383
- CARD9 (caspase recruitment domain family member 9): enables, IPI with BCL10 PMID:11053425; IPI with BCL10 PMID:26488816; IPI with BCL10 PMID:31296852; IEA
- CASP1 (caspase 1): enables, IPI with CARD8 PMID:11821383; IPI with CARD16 PMID:16920334
- CASP4 (caspase 4): enables, IPI with CARD16 PMID:16920334
- IRGM (immunity related GTPase M): enables, IMP (has input NOD2) PMID:25891078
- MAVS (mitochondrial antiviral signaling protein): enables, IPI with RIGI PMID:16127453; IPI with IFIH1 PMID:16127453
- NOD1 (nucleotide binding oligomerization domain containing 1): enables, IDA PMID:10329646
- NOD2 (nucleotide binding oligomerization domain containing 2): enables, IPI with RIPK2 PMID:11087742
- RIPK2 (receptor interacting serine/threonine kinase 2): enables, IDA PMID:10329646; IPI with NOD2 PMID:11087742

Identifier: GO:0050700
Parent terms: is a protein domain specific binding
